microRNA: gga-miR-3594-3p
Species: Gallus gallus
Database: miRDB v6.0
Method: targets predicted by MirTarget, scored from 50 to 100; a score above 80 is most likely real

Predicted targets, score 80 to 90 (81):
- RRAD (RRAD, Ras related glycolysis inhibitor and calcium channel regulator)
- GORAB (golgin, RAB6 interacting)
- TTPA (alpha tocopherol transfer protein)
- LUC7L2 (LUC7 like 2, pre-mRNA splicing factor)
- PSD3 (pleckstrin and Sec7 domain containing 3)
- SLC2A2 (solute carrier family 2 member 2)
- C1orf21 (C1orf21 homolog)
- SH2D4A (SH2 domain containing 4A)
- CDK19 (cyclin dependent kinase 19)
- TMTC2 (transmembrane and tetratricopeptide repeat containing 2)
- NUCB2 (nucleobindin 2)
- GPD1L2 (glycerol-3-phosphate dehydrogenase 1)
- GPR12 (G protein-coupled receptor 12)
- SPRY1 (sprouty RTK signaling antagonist 1)
- ASXL3 (additional sex combs like 3, transcriptional regulator)
- SYT17 (synaptotagmin 17)
- ARHGEF10 (Rho guanine nucleotide exchange factor 10)
- GAREM1 (GRB2 associated regulator of MAPK1 subtype 1)
- DUSP27 (dual specificity phosphatase 27 (putative))
- LOC427933 (sulfotransferase 6B1-like)
- CATSPER4 (cation channel sperm associated 4)
- SRP14 (signal recognition particle 14)
- FAM126B (family with sequence similarity 126 member B)
- BAG5 (BAG cochaperone 5)
- UBN2 (ubinuclein 2)
- MAPK13 (mitogen-activated protein kinase 13)
- LOC427371 (translation initiation factor IF-2-like)
- KLHL15 (kelch like protein 15)
- OSBPL9 (oxysterol binding protein like 9)
- PLEKHB2 (pleckstrin homology domain containing B2)
- PDCL (phosducin like)
- ADAMTS6 (ADAM metallopeptidase with thrombospondin type 1 motif 6)
- TMEFF1 (transmembrane protein with EGF-like and two follistatin-like domains 1)
- PIP5K1C (phosphatidylinositol-4-phosphate 5-kinase, type I, gamma)
- ESRRB (estrogen related receptor beta)
- KLF4 (Kruppel like factor 4)
- CNTN5 (contactin 5)
- NAA15 (N(alpha)-acetyltransferase 15, NatA auxiliary subunit)
- OGFRL1 (opioid growth factor receptor like 1)
- FUBP1 (far upstream element binding protein 1)
- FGD4 (FYVE, RhoGEF and PH domain containing 4)
- XYLT1 (xylosyltransferase 1)
- SEPTIN8 (septin 8)
- TAF5 (TATA-box binding protein associated factor 5)
- SGO1 (shugoshin 1)
- ABL2 (ABL proto-oncogene 2, non-receptor tyrosine kinase)
- ARHGAP33 (Rho GTPase activating protein 33)
- METTL11B (methyltransferase like 11B)
- ANO6 (anoctamin 6)
- IMPA2 (inositol monophosphatase 2)
- SCRN3 (secernin 3)
- CMSS1 (cms1 ribosomal small subunit homolog)
- FGL2 (fibrinogen like 2)
- BMP2K (BMP2 inducible kinase)
- GET4 (golgi to ER traffic protein 4)
- AMOTL1 (angiomotin like 1)
- TERB1 (telomere repeat binding bouquet formation protein 1)
- PTBP3 (polypyrimidine tract binding protein 3)
- IGDCC3 (immunoglobulin superfamily DCC subclass member 3)
- ABCA8 (ATP binding cassette subfamily A member 8)
- FUT9 (fucosyltransferase 9)
- ZFHX4 (zinc finger homeobox 4)
- PLAU (plasminogen activator, urokinase)
- MYCT1 (myc target 1)
- RBP1 (retinol binding protein 1)
- CMC2 (C-x(9)-C motif containing 2)
- SCIN (scinderin)
- SUZ12 (SUZ12 polycomb repressive complex 2 subunit)
- SPRED2 (sprouty related EVH1 domain containing 2)
- LOC423629 (uncharacterized LOC423629)
- RABGAP1L (RAB GTPase activating protein 1 like)
- KLF3 (Kruppel-like factor 3 (basic))
- IPCEF1 (interaction protein for cytohesin exchange factors 1)
- NTRK2 (neurotrophic receptor tyrosine kinase 2)
- AP1S2 (adaptor related protein complex 1 sigma 2 subunit)
- B3GNT9 (UDP-GlcNAc:betaGal beta-1,3-N-acetylglucosaminyltransferase 9)
- DPM2 (dolichyl-phosphate mannosyltransferase subunit 2, regulatory)
- SATB1 (SATB homeobox 1)
- EBF2 (EBF transcription factor 2)
- ERN1 (endoplasmic reticulum to nucleus signaling 1)
- SHE (Src homology 2 domain containing E)

Predicted targets, score 90 to 100 (16):
ANAPC10, ATP2B1, CAMK2G, DDX17, DR1, EIF2AK3, GABRA4, POU2F1, PPP4R2, RAB30, SESN3, SLC16A12, SLC25A38, SMAD5, WASL, ZMAT3

Transcript models since retired from RefSeq, score 80 or more (51):
XM_015289465 XM_015277515 XM_015277516 XM_015278173 XM_015288316 XM_015294379 XM_015288305 XM_015293968 XM_015288306 XM_004939917 NM_204265 XM_015288308 XM_015299173 XM_015278176 XM_015279875 XM_015284730 XM_015285285 XM_015276104 XM_015289212 XM_015289597 XM_015278177 XM_015288317 XM_004938248 XM_003641125 XM_015279889
XM_015288304 XM_015276955 XM_015285284 XM_015288307 XM_015277054 XM_015288323 XM_015278174 XM_015288313 XM_015289467 XM_015278175 XM_015288309 XM_015276999 XM_015276127 XM_015280086 XM_015292536 XM_015278178 XM_015277127 XM_015278179 XM_015294043 XM_015293465 XM_418070 XM_015282673 XM_416217 XM_015288310 XM_015288311
XM_015289468
